# autophagy of mitochondrion (GO:0000422)

Organism: Drosophila melanogaster
Source: FlyEnrichr library GO Biological Process GeneRIF
Set type: genes linked to the term through PubMed papers that mention both

Genes (12):
- MCU (Mitochondrial calcium uniporter)
- Fer2 (48 related 2)
- clu (clueless)
- foxo (forkhead box, sub-group O)
- TER94 (Transitional endoplasmic reticulum 94)
- CG33791 (uncharacterized protein)
- 192347
- Lsd-1 (Lipid storage droplet-1)
- park (parkin)
- Marf (Mitochondrial assembly regulatory factor)
- Drp1 (Dynamin related protein 1)
- Pink1 (PTEN-induced putative kinase 1)
